# Polycystic Ovary Syndrome

Organism: Homo sapiens
Source: DisGeNET, curated associations
Class: Disease or Syndrome

Associated genes (144):
- CYP19A1 (cytochrome P450 family 19 subfamily A member 1): score 0.60; CTD; 4 papers
- AKR1C3 (aldo-keto reductase family 1 member C3): score 0.57; CTD; 3 papers
- STAR (steroidogenic acute regulatory protein): score 0.56; CTD; 1 papers
- BCL2 (BCL2 apoptosis regulator): score 0.55; CTD; 1 papers
- HSD3B1 (hydroxy-delta-5-steroid dehydrogenase, 3 beta- and steroid delta-isomerase 1): score 0.52; CTD; 1 papers
- FSHR (follicle stimulating hormone receptor): score 0.50; CTD; 1 papers
- LMNA (lamin A/C): score 0.45; CTD; 1 papers
- GNAS (GNAS complex locus): score 0.41; CTD; 1 papers
- GDF9 (growth differentiation factor 9): score 0.40; CTD; 1 papers
- INS (insulin): score 0.40; CTD; 3 papers
- LEP (leptin): score 0.40; CTD; 1 papers
- BMP15 (bone morphogenetic protein 15): score 0.40; CTD; 1 papers
- HSD3B2 (hydroxy-delta-5-steroid dehydrogenase, 3 beta- and steroid delta-isomerase 2): score 0.34; CTD; 1 papers
- LHB (luteinizing hormone subunit beta): score 0.34; CTD; 2 papers
- LIF (LIF interleukin 6 family cytokine): score 0.34; CTD; 1 papers
- RBP4 (retinol binding protein 4): score 0.34; CTD; 1 papers
- AZGP1 (alpha-2-glycoprotein 1, zinc-binding): score 0.33; CTD; 1 papers
- MTNR1B (melatonin receptor 1B): score 0.33; CTD; 1 papers
- SRD5A1 (steroid 5 alpha-reductase 1): score 0.33; CTD; 2 papers
- AKR1C1 (aldo-keto reductase family 1 member C1): score 0.32; CTD; 1 papers
- GAB1 (GRB2 associated binding protein 1): score 0.32; CTD; 1 papers
- CGB5 (chorionic gonadotropin subunit beta 5): score 0.32; CTD; 1 papers
- MALAT1 (metastasis associated lung adenocarcinoma transcript 1): score 0.32; CTD; 1 papers
- BAX (BCL2 associated X, apoptosis regulator): score 0.31; CTD; 1 papers
- CCNB1 (cyclin B1): score 0.31; CTD; 1 papers
- CLDN4 (claudin 4): score 0.31; CTD; 1 papers
- DMD (dystrophin): score 0.31; CTD; 1 papers
- TFRC (transferrin receptor): score 0.31; CTD; 1 papers
- ERRFI1 (ERBB receptor feedback inhibitor 1): score 0.31; CTD; 1 papers
- PNPLA2 (patatin like domain 2, triacylglycerol lipase): score 0.31; CTD; 1 papers
- MANEA (mannosidase endo-alpha): score 0.31; CTD; 1 papers
- ADARB1 (adenosine deaminase RNA specific B1): score 0.30; CTD; 1 papers
- ATF1 (activating transcription factor 1): score 0.30; CTD; 1 papers
- CAMK2D (calcium/calmodulin dependent protein kinase II delta): score 0.30; CTD; 1 papers
- RUNX3 (RUNX family transcription factor 3): score 0.30; CTD; 1 papers
- CDC6 (cell division cycle 6): score 0.30; CTD; 1 papers
- CDH15 (cadherin 15): score 0.30; CTD; 1 papers
- CKS2 (CDC28 protein kinase regulatory subunit 2): score 0.30; CTD; 1 papers
- AKR1C2 (aldo-keto reductase family 1 member C2): score 0.30; CTD; 1 papers
- DLG4 (discs large MAGUK scaffold protein 4): score 0.30; CTD; 1 papers
- ELAVL3 (ELAV like RNA binding protein 3): score 0.30; CTD; 1 papers
- FLT4 (fms related receptor tyrosine kinase 4): score 0.30; CTD; 1 papers
- FUT7 (fucosyltransferase 7): score 0.30; CTD; 1 papers
- GP1BB (glycoprotein Ib platelet subunit beta): score 0.30; CTD; 1 papers
- HELLS (helicase, lymphoid specific): score 0.30; CTD; 1 papers
- NRG1 (neuregulin 1): score 0.30; CTD; 1 papers
- HMMR (hyaluronan mediated motility receptor): score 0.30; CTD; 1 papers
- IGHG1 (immunoglobulin heavy constant gamma 1 (G1m marker)): score 0.30; CTD; 1 papers
- KRT3 (keratin 3): score 0.30; CTD; 1 papers
- LIFR (LIF receptor subunit alpha): score 0.30; CTD; 1 papers
- LTK (leukocyte receptor tyrosine kinase): score 0.30; CTD; 1 papers
- MAD2L1 (mitotic arrest deficient 2 like 1): score 0.30; CTD; 1 papers
- MYBL1 (MYB proto-oncogene like 1): score 0.30; CTD; 1 papers
- TONSL (tonsoku like, DNA repair protein): score 0.30; CTD; 1 papers
- PDE3B (phosphodiesterase 3B): score 0.30; CTD; 1 papers
- PTAFR (platelet activating factor receptor): score 0.30; CTD; 1 papers
- PTGER3 (prostaglandin E receptor 3): score 0.30; CTD; 1 papers
- RAB2A (RAB2A, member RAS oncogene family): score 0.30; CTD; 1 papers
- RP2 (RP2 activator of ARL3 GTPase): score 0.30; CTD; 1 papers
- RPL37A (ribosomal protein L37a): score 0.30; CTD; 1 papers
- RRM2 (ribonucleotide reductase regulatory subunit M2): score 0.30; CTD; 1 papers
- S100P (S100 calcium binding protein P): score 0.30; CTD; 1 papers
- SCNN1A (sodium channel epithelial 1 subunit alpha): score 0.30; CTD; 1 papers
- SCT (secretin): score 0.30; CTD; 1 papers
- SFTPC (surfactant protein C): score 0.30; CTD; 1 papers
- SOX15 (SRY-box transcription factor 15): score 0.30; CTD; 1 papers
- TBX1 (T-box transcription factor 1): score 0.30; CTD; 1 papers
- TCF15 (transcription factor 15): score 0.30; CTD; 1 papers
- TMF1 (TATA element modulatory factor 1): score 0.30; CTD; 1 papers
- TOP2A (DNA topoisomerase II alpha): score 0.30; CTD; 1 papers
- TTK (TTK protein kinase): score 0.30; CTD; 1 papers
- UBE2H (ubiquitin conjugating enzyme E2 H): score 0.30; CTD; 1 papers
- ZNF205 (zinc finger protein 205): score 0.30; CTD; 1 papers
- TEAD2 (TEA domain transcription factor 2): score 0.30; CTD; 1 papers
- PDLIM4 (PDZ and LIM domain 4): score 0.30; CTD; 1 papers
- FGF18 (fibroblast growth factor 18): score 0.30; CTD; 1 papers
- CCNE2 (cyclin E2): score 0.30; CTD; 1 papers
- HACD1 (3-hydroxyacyl-CoA dehydratase 1): score 0.30; CTD; 1 papers
- ZMYM5 (zinc finger MYM-type containing 5): score 0.30; CTD; 1 papers
- ABCB6 (ATP binding cassette subfamily B member 6 (LAN blood group)): score 0.30; CTD; 1 papers
- TAB1 (TGF-beta activated kinase 1 (MAP3K7) binding protein 1): score 0.30; CTD; 1 papers
- SRSF10 (serine and arginine rich splicing factor 10): score 0.30; CTD; 1 papers
- ADAMTS7 (ADAM metallopeptidase with thrombospondin type 1 motif 7): score 0.30; CTD; 1 papers
- MAPRE3 (microtubule associated protein RP/EB family member 3): score 0.30; CTD; 1 papers
- TNRC6B (trinucleotide repeat containing adaptor 6B): score 0.30; CTD; 1 papers
- MAPK8IP3 (mitogen-activated protein kinase 8 interacting protein 3): score 0.30; CTD; 1 papers
- LSM5 (LSM5 homolog, U6 small nuclear RNA and mRNA degradation associated): score 0.30; CTD; 1 papers
- TMEFF2 (transmembrane protein with EGF like and two follistatin like domains 2): score 0.30; CTD; 1 papers
- PRKD2 (protein kinase D2): score 0.30; CTD; 1 papers
- RACGAP1 (Rac GTPase activating protein 1): score 0.30; CTD; 1 papers
- NOP53 (NOP53 ribosome biogenesis factor): score 0.30; CTD; 1 papers
- TNPO2 (transportin 2): score 0.30; CTD; 1 papers
- FOXP3 (forkhead box P3): score 0.30; CTD; 1 papers
- ISYNA1 (inositol-3-phosphate synthase 1): score 0.30; CTD; 1 papers
- BCL11A (BCL11 transcription factor A): score 0.30; CTD; 1 papers
- ANLN (anillin, actin binding protein): score 0.30; CTD; 1 papers
- LPCAT2 (lysophosphatidylcholine acyltransferase 2): score 0.30; CTD; 1 papers
- CEP55 (centrosomal protein 55): score 0.30; CTD; 1 papers
- TRPV6 (transient receptor potential cation channel subfamily V member 6): score 0.30; CTD; 1 papers
- IQCC (IQ motif containing C): score 0.30; CTD; 1 papers
- CMTR2 (cap methyltransferase 2): score 0.30; CTD; 1 papers
- PBK (PDZ binding kinase): score 0.30; CTD; 1 papers
- EMSY (EMSY transcriptional repressor, BRCA2 interacting): score 0.30; CTD; 1 papers
- PLEKHG5 (pleckstrin homology and RhoGEF domain containing G5): score 0.30; CTD; 1 papers
- REXO1 (RNA exonuclease 1 homolog): score 0.30; CTD; 1 papers
- ARHGAP23 (Rho GTPase activating protein 23): score 0.30; CTD; 1 papers
- SPTBN4 (spectrin beta, non-erythrocytic 4): score 0.30; CTD; 1 papers
- DDX54 (DEAD-box helicase 54): score 0.30; CTD; 1 papers
- SAP30L (SAP30 like): score 0.30; CTD; 1 papers
- MORN1 (MORN repeat containing 1): score 0.30; CTD; 1 papers
- BBOF1 (basal body orientation factor 1): score 0.30; CTD; 1 papers
- ZNF430 (zinc finger protein 430): score 0.30; CTD; 1 papers
- HOOK3 (hook microtubule tethering protein 3): score 0.30; CTD; 1 papers
- THAP3 (THAP domain containing 3): score 0.30; CTD; 1 papers
- CARMIL3 (capping protein regulator and myosin 1 linker 3): score 0.30; CTD; 1 papers
- RASL10B (RAS like family 10 member B): score 0.30; CTD; 1 papers
- FBXO44 (F-box protein 44): score 0.30; CTD; 1 papers
- LARP4 (La ribonucleoprotein 4): score 0.30; CTD; 1 papers
- RHPN1 (rhophilin Rho GTPase binding protein 1): score 0.30; CTD; 1 papers
- CNTROB (centrobin, centriole duplication and spindle assembly protein): score 0.30; CTD; 1 papers
- JSRP1 (junctional sarcoplasmic reticulum protein 1): score 0.30; CTD; 1 papers
- DCBLD2 (discoidin, CUB and LCCL domain containing 2): score 0.30; CTD; 1 papers
- KICS2 (KICSTOR subunit 2): score 0.30; CTD; 1 papers
- IL34 (interleukin 34): score 0.30; CTD; 1 papers
- MGAT5B (alpha-1,6-mannosylglycoprotein 6-beta-N-acetylglucosaminyltransferase B): score 0.30; CTD; 1 papers
- DACT3 (dishevelled binding antagonist of beta catenin 3): score 0.30; CTD; 1 papers
- LRATD1 (LRAT domain containing 1): score 0.30; CTD; 1 papers
- LINC00475 (long independently transcribed non-coding RNA 475): score 0.30; CTD; 1 papers
- TTLL9 (tubulin tyrosine ligase like 9): score 0.30; CTD; 1 papers
- PWWP2B (PWWP domain containing 2B): score 0.30; CTD; 1 papers
- PTCRA (pre T cell antigen receptor alpha): score 0.30; CTD; 1 papers
- TMEM151A (transmembrane protein 151A): score 0.30; CTD; 1 papers
- NPB (neuropeptide B): score 0.30; CTD; 1 papers
- ARHGAP30 (Rho GTPase activating protein 30): score 0.30; CTD; 1 papers
- ASPM (assembly factor for spindle microtubules): score 0.30; CTD; 1 papers
- S100A7A (S100 calcium binding protein A7A): score 0.30; CTD; 1 papers
- ADGRD2 (adhesion G protein-coupled receptor D2): score 0.30; CTD; 1 papers
- NMNAT3 (nicotinamide nucleotide adenylyltransferase 3): score 0.30; CTD; 1 papers
- ZSWIM9 (zinc finger SWIM-type containing 9): score 0.30; CTD; 1 papers
- SPATA21 (spermatogenesis associated 21): score 0.30; CTD; 1 papers
- BLOC1S3 (biogenesis of lysosomal organelles complex 1 subunit 3): score 0.30; CTD; 1 papers
- CIMAP1B (ciliary microtubule associated protein 1B): score 0.30; CTD; 1 papers
- TMEM151B (transmembrane protein 151B): score 0.30; CTD; 1 papers
- DUX4L5 (double homeobox 4 like 5 (pseudogene)): score 0.30; CTD; 1 papers

UMLS: C0032460
